Pathway: Huntington's disease pathway
Species: Homo sapiens
Database: Rat Genome Database Pathway Ontology annotations
Description: An autosomal dominant neurodegenerative disease manifesting in movement, cognitive and psychiatric disorders caused by the abnormal expansion of a polyglutamine (polyQ) stretch in the Huntingtin (HTT) protein. It mostly affects the caudate-putamen striatal neurons. Other areas are also affected and undergo a size reduction. HTT is thought to be involved in several cellular pathways. Its functions are overcome by the mutant protein mHTT.
Identifier: PW:0000017
Synonyms: HD pathway; Huntington's chorea pathway; Huntington disease pathway
Parent terms: is a polyglutamine repeat pathway
Evidence codes: IEA electronic annotation; IEP expression pattern; ISO sequence orthology; TAS traceable author statement

Genes annotated directly (12):
- SYNE3 (spectrin repeat containing nuclear envelope family member 3): IEP PMID:22202438
- MIR132 (microRNA 132): ISO PMID:21035445
- MIR22 (microRNA 22): ISO PMID:21035445
- MIR29C (microRNA 29c): ISO PMID:21035445
- NEAT1 (nuclear paraspeckle assembly transcript 1): IEP PMID:22202438
- MIR448 (microRNA 448): ISO PMID:21035445
- DGCR5 (DiGeorge syndrome critical region gene 5): IEP PMID:22202438
- TUG1 (taurine up-regulated 1): IEP PMID:22202438
- MEG3 (maternally expressed 3): IEP PMID:22202438
- HTT (huntingtin): TAS PMID:21163446; TAS PMID:26938440; IEA from KEGG
- LINC00342 (long independently transcribed non-coding RNA 342): IEP PMID:22202438
- MIR222 (microRNA 222): ISO PMID:21035445

Genes annotated directly: IEA from KEGG (175):
HDAC2, PLCB2, NRF1, PPARG, DNAI1, NDUFC1, BAX, POLR2J, DNAL4, SDHB, COXFA4, NDUFS6, COX7A2, CREB3L4, ATP5F1A, NDUFA11, COX7A2L, POLR2I, CASP3, NDUFB5, CLTB, COX6B2, SLC25A6, UQCRFS1, BDNF,
CLTCL1, ATP5MC2, REST, CREB5, COX4I1, COX4I2, POLR2J3, TBPL2, CREB3L3, NDUFS3, NDUFA9, UQCRB, AP2A2, NDUFA8, SDHD, POLR2J2, TAF4, UQCRH, CYC1, ATP5PD, COX5A, CLTC, EP300, NDUFB10, NDUFB3,
ATP5PO, DCTN1, ITPR1, ATP5PB, POLR2K, CREB1, DNAH1, CREB3L1, ATP5F1D, NDUFA5, NDUFV3, NDUFA10, COX6C, NDUFS1, UQCR11, AP2S1, PLCB1, NDUFS7, CREBBP, SDHC, GPX1, NDUFC2, CREB3L2, TBPL1, TBP,
POLR2A, APAF1, AP2M1, VDAC2, COX6A1, DNALI1, SDHA, UQCRC1, COX7B, DNAH3, POLR2D, NDUFB6, SLC25A5, VDAC3, GRM5, NDUFV1, ATP5F1B, CREB3, PPARGC1A, NDUFB4, UCP1, NDUFA13, COX6B1, NDUFB8, VDAC1,
COX7B2, NDUFA1, PLCB4, NDUFB9, GRIN1, ATP5MC3, COX5B, PLCB3, DNAI2, NDUFA3, NDUFA7, GRM1, ATP5MC1, RCOR1, SLC25A4, DCTN2, POLR2G, ATP5F1C, UQCR10, NDUFS4, NDUFB11, NDUFA12, TP53, NDUFB2, COX8C,
ATP5F1E, POLR2F, HIP1, NDUFS2, CASP8, IFT57, SOD2, CYCS, NDUFA6, UQCRC2, DNAH2, NDUFB1, ATP5PF, POLR2E, COX7A1, CLTA, NDUFS8, DNAL1, COX6A2, HDAC1, NDUFA2, DLG4, NDUFAB1, GNAQ, NDUFB7,
POLR2L, COXFA4L2, NDUFS5, DCTN4, SP1, HAP1, TGM2, SLC25A31, AP2B1, AP2A1, TAF4B, SIN3A, NDUFV2, PPID, COX7C, SOD1, CASP9, COX8A, TFAM, GRIN2B, UQCRQ, POLR2B, BBC3, POLR2H, POLR2C
